Organism: Homo sapiens
Source: Harmonizome dataset Reactome Pathways 2024
Set type: pathway
Association: protein-pathway associations from curated pathways
Measurement: association by literature curation

Genes (37):
- ACAA2 (acetyl-CoA acyltransferase 2)
- ACAD10 (acyl-CoA dehydrogenase family member 10)
- ACAD11 (acyl-CoA dehydrogenase family member 11)
- ACADL (acyl-CoA dehydrogenase long chain)
- ACADM (acyl-CoA dehydrogenase medium chain)
- ACADS (acyl-CoA dehydrogenase short chain)
- ACADVL (acyl-CoA dehydrogenase very long chain)
- ACBD6 (acyl-CoA binding domain containing 6)
- ACBD7 (acyl-CoA binding domain containing 7)
- ACOT1 (acyl-CoA thioesterase 1)
- ACOT11 (acyl-CoA thioesterase 11)
- ACOT12 (acyl-CoA thioesterase 12)
- ACOT13 (acyl-CoA thioesterase 13)
- ACOT2 (acyl-CoA thioesterase 2)
- ACOT7 (acyl-CoA thioesterase 7)
- ACOT9 (acyl-CoA thioesterase 9)
- ACSF2 (acyl-CoA synthetase family member 2)
- ACSM3 (acyl-CoA synthetase medium chain family member 3)
- ACSM6 (acyl-CoA synthetase medium chain family member 6)
- DBI (diazepam binding inhibitor, acyl-CoA binding protein)
- DECR1 (2,4-dienoyl-CoA reductase 1)
- ECHS1 (enoyl-CoA hydratase, short chain 1)
- ECI1 (enoyl-CoA delta isomerase 1)
- HADH (hydroxyacyl-CoA dehydrogenase)
- HADHA (hydroxyacyl-CoA dehydrogenase trifunctional multienzyme complex subunit alpha)
- HADHB (hydroxyacyl-CoA dehydrogenase trifunctional multienzyme complex subunit beta)
- MCAT (malonyl-CoA-acyl carrier protein transacylase)
- MCEE (methylmalonyl-CoA epimerase)
- MECR (mitochondrial trans-2-enoyl-CoA reductase)
- MMAA (metabolism of cobalamin associated A)
- MMUT (methylmalonyl-CoA mutase)
- NDUFAB1 (NADH:ubiquinone oxidoreductase subunit AB1)
- PCCA (propionyl-CoA carboxylase subunit alpha)
- PCCB (propionyl-CoA carboxylase subunit beta)
- PCTP (phosphatidylcholine transfer protein)
- THEM4 (thioesterase superfamily member 4)
- THEM5 (thioesterase superfamily member 5)

Gene list: Mitochondrial Fatty Acid Beta-Oxidation
Link: https://reactome.org/PathwayBrowser/#/R-HSA-77289
